GO term: regulation of lysosomal membrane permeability
Species: Caenorhabditis elegans
Database: Gene Ontology annotations
Description: Any process that modulates the frequency, rate or extent of the passage or uptake of molecules by the lysosomal membrane.
Identifier: GO:0097213
Synonyms: regulation of lysosome membrane permeability
Parent terms: is a regulation of membrane permeability
Aspect: biological process
Evidence codes: IBA biological aspect of ancestor

Genes annotated directly: involved in, IBA (6):
C49A1.10, C05E11.3, ZK1073.2, C30F12.3, latd-1, F21F3.6
